plague
Rattus norvegicus, Alliance of Genome Resources disease annotations

A primary bacterial infectious disease that results in infection, located in lymph node, located in vasculature or located in lungs, has material basis in Yersinia pestis, which is transmitted by oriental rat flea (Xenopsylla cheopis) infected by feeding on rodents and other mammals, transmitted by air, transmitted by direct contact or transmitted by ingestion of contaminated undercooked food.

Identifier: DOID:3482
Synonyms: Black Plague; black plagues; Meningeal Plague; Meningeal Plagues; Pulmonic Plague; pulmonic plagues
Parent terms: is a primary bacterial infectious disease; is a Yersinia Infections
Evidence codes: IAGP association of genotype and phenotype; IEP expression pattern

Associated genes (2):
- Il17a (interleukin 17A): marker, IEP PMID:20876291
- Ccr5 (C-C motif chemokine receptor 5): implicated, IAGP PMID:18703167
